# GOBP__DE_NOVO_IMP_BIOSYNTHETIC_PROCESS

Organism: Mus musculus
Source: MSigDB 2026.2.Mm, GO biological process

'de novo' IMP biosynthetic process

Members (6):
Adsl Atic Gart Paics Pfas Ppat

Exact source: GO:0006189
